Phenotype: forebrain dorsal/ventral pattern formation
Species: Danio rerio
Database: ZFIN single-gene phenotypes, by affected structure or process
Description: The formation of specific regional progenitor domains along the dorsal-ventral axis in the developing forebrain.
Identifier: GO:0021798
Synonyms: forebrain dorsal-ventral pattern formation; forebrain dorsoventral pattern formation
Parent terms: is a dorsal/ventral pattern formation; part of forebrain regionalization
Aspect: biological process

Genes whose perturbation gives this phenotype (2):
- smo (smoothened, frizzled class receptor): (process quality) smo<b641/b641> (AB) ZDB-PUB-010927-3
- apc (APC regulator of WNT signaling pathway): (disrupted) apc<zf134/zf134> ZDB-PUB-090429-13
